NONHSAG020639
Homo sapiens, miEAA, NPInter mature

microRNAs (18):
hsa-miR-103a-2-5p hsa-miR-132-3p hsa-miR-140-3p hsa-miR-152-3p hsa-miR-154-3p hsa-miR-15b-5p hsa-miR-16-1-3p hsa-miR-195-3p hsa-miR-199a-5p hsa-miR-199b-5p hsa-miR-212-5p hsa-miR-3129-5p hsa-miR-424-5p hsa-miR-497-3p hsa-miR-503-3p hsa-miR-665 hsa-miR-670-5p hsa-miR-6835-3p
